# protein mannosylation

Organism: Homo sapiens
Source: Harmonizome dataset GO Biological Process Annotations 2015
Set type: biological process

The addition of a mannose residue to a protein acceptor molecule. (Gene Ontology, GO_0035268)

Genes (18):
- LARGE1 (LARGE xylosyl- and glucuronyltransferase 1)
- DPM1 (dolichyl-phosphate mannosyltransferase subunit 1, catalytic)
- CRPPA (CDP-L-ribitol pyrophosphorylase A)
- DPY19L2 (dpy-19 like 2)
- LARGE2 (LARGE xylosyl- and glucuronyltransferase 2)
- SDF2 (stromal cell derived factor 2)
- B3GNT1
- DPY19L3 (dpy-19 like C-mannosyltransferase 3)
- DPM3 (dolichyl-phosphate mannosyltransferase subunit 3, regulatory)
- DPY19L1 (dpy-19 like C-mannosyltransferase 1)
- FKTN (fukutin)
- POMGNT2 (protein O-linked mannose N-acetylglucosaminyltransferase 2 (beta 1,4-))
- POMT1 (protein O-mannosyltransferase 1)
- RXYLT1 (ribitol xylosyltransferase 1)
- DPY19L4 (dpy-19 like 4)
- FKRP (fukutin related protein)
- POMT2 (protein O-mannosyltransferase 2)
- DPM2 (dolichyl-phosphate mannosyltransferase subunit 2, regulatory)

Link: http://amigo.geneontology.org/amigo/term/GO:0035268
